Gene set: adenosine metabolic process
Species: Homo sapiens
Database: Harmonizome dataset GO Biological Process Annotations 2023
Description: The chemical reactions and pathways involving adenosine, adenine riboside, a ribonucleoside found widely distributed in cells of every type as the free nucleoside and in combination in nucleic acids and various nucleoside coenzymes. (Gene Ontology, GO_0046085)
Link: http://amigo.geneontology.org/amigo/term/GO_0046085
Set type: biological process
Association: gene-biological process associations from curated gene annotations
Measurement: association by literature curation

Genes (7):
- ACP3 (acid phosphatase 3)
- ADA (adenosine deaminase)
- MAPDA (N6-Methyl-AMP deaminase)
- NT5C1A (5'-nucleotidase, cytosolic IA)
- NT5C1B (5'-nucleotidase, cytosolic IB)
- NT5C2 (5'-nucleotidase, cytosolic II)
- TADA2A (transcriptional adaptor 2A)
